eukaryotic initiation factor 4E binding
Dictyostelium discoideum, Gene Ontology annotations

Binding to eukaryotic initiation factor 4E, a polypeptide factor involved in the initiation of ribosome-mediated translation.

Identifier: GO:0008190
Synonyms: eIF4E binding
Parent terms: is a translation initiation factor binding
Aspect: molecular function
Evidence codes: IBA biological aspect of ancestor; IEA electronic annotation

Genes annotated directly (1):
- febA (hypothetical protein): enables, IEA; IBA
